Organism: Homo sapiens
Source: Harmonizome dataset GO Biological Process Annotations 2023
Set type: biological process
Association: gene-biological process associations from curated gene annotations
Measurement: association by literature curation

Genes (29):
PIGR, RNASE3, OTUD7B, BPIFB1, LTF, RNASE2, RAB17, DEFA1, CAMP, H2BC12L, FAU, FFAR3, IFNL2, DEFB1, DEFA6, APOA4, DEFA4, H2BC11, IL4, FFAR2, DEFA3, NOS2, H2BC12, H2BC21, PLA2G1B,
DEFA5, IFNLR1, H2BC8, RPL39

Gene set: mucosal immune response
An immune response taking place in mucosal tissues, including those of the intestinal tract, nasal and upper respiratory tract, and genital tract. (Gene Ontology, GO_0002385)
Link: http://amigo.geneontology.org/amigo/term/GO_0002385
